Gene set: endocytic recycling
Species: Homo sapiens
Database: Harmonizome dataset GO Biological Process Annotations 2015
Description: The directed movement of membrane-bounded vesicles from recycling endosomes back to the plasma membrane where they are recycled for further rounds of transport. (Gene Ontology, GO_0032456)
Link: http://amigo.geneontology.org/amigo/term/GO:0032456
Set type: biological process

Genes (18):
SNX4, EHD2, EHD3, MICALL2, MICALL1, EPS15, RAB35, EHD4, ARL4C, RAB17, LMTK2, RAB13, SNF8, SLC18A2, RAB11FIP3, EPG5, RAB14, EHD1
